Organism: Canis lupus familiaris
Source: Gene Ontology annotations
Aspect: biological process
Evidence codes: IEA electronic annotation

Genes annotated directly: involved in, IEA (5):
- CD36 (CD36 molecule)
- ADTRP (androgen dependent TFPI regulating protein)
- MYD88 (MYD88 innate immune signal transduction adaptor)
- MIA3 (MIA SH3 domain ER export factor 3)
- TLR4 (toll like receptor 4)

GO term: cellular response to oxidised low-density lipoprotein particle stimulus
Any process that results in a change in state or activity of a cell (in terms of movement, secretion, enzyme production, gene expression, etc.) as a result of an oxidized lipoprotein particle stimulus.
Identifier: GO:0140052
Synonyms: cellular response to ox-LDL particle stimulus; cellular response to oxidised LDL particle stimulus; cellular response to oxidized LDL particle stimulus; cellular response to oxidized low-density lipoprotein particle stimulus; cellular response to oxLDL particle stimulus
Parent terms: is a cellular response to low-density lipoprotein particle stimulus
